Signature: Lymphoma_Valet04_24genes
Species: Homo sapiens
Database: GeneSigDB
Description: Table 3 Disease Classification Masks containing 24 gene products  14 of which are known  while 10 are unknown The positional sequence (nr.) of the selected parameters in this table is rearranged to better visualise systematic increases ( ) and
decreases (?) of known and unknown gene products for nonsurvivor (NS) patients. Nonsurvivors (NS) in data column 5 differ from
survivors (S) as reference in data column 4 by increases ( ) or decreases (?) of the discriminatory parameters. The occurrence of two
characters (? 0) or (0  ) indicates that reference patients are classified S for decreased (?) and unchanged (0) parameters and NS for
increased parameters while the classification NS at decreased (?) parameters leads to the classification S at unchanged (0) and increased
( ) parameters. Genes are identified according to the UniGene nomenclature (Hs.number). No UniGene numbers are available for the
Lymphochip clones LC_20218 and LC_28024.
Tissue: Lymphoma
Study organism: Human
Platform: Custom cDNA Array
Source paper: PMID 15170602, Table31

Genes (17):
ADK, BMP7, CD9, CX3CR1, FBP1, GSS, HLA-DPA1, ICAM2, IFNG, KIT, MTERF4, NR3C1, RMP64, SLC23A2, SLC2A3, SMAD4, SMAD5
